mesodermal cell differentiation
Homo sapiens, Harmonizome dataset GO Biological Process Annotations 2023

The process in which a relatively unspecialized cell acquires the specialized features of a mesoderm cell. (Gene Ontology, GO_0048333)

Link: http://amigo.geneontology.org/amigo/term/GO_0048333
Set type: biological process
Association: gene-biological process associations from curated gene annotations
Measurement: association by literature curation

Genes (9):
- BMP4 (bone morphogenetic protein 4)
- HMGA2 (high mobility group AT-hook 2)
- ITGA2 (integrin subunit alpha 2)
- ITGA3 (integrin subunit alpha 3)
- ITGA8 (integrin subunit alpha 8)
- ITGB1 (integrin subunit beta 1)
- ITGB3 (integrin subunit beta 3)
- ITGB4 (integrin subunit beta 4)
- KDM6B (lysine demethylase 6B)
